IPO8
Homo sapiens, Harmonizome dataset NURSA Protein-Protein Interactions

importin 8. The importin-alpha/beta complex and the GTPase Ran mediate nuclear import of proteins with a classical nuclear localization signal. The protein encoded by this gene is a member of a class of approximately 20 potential Ran targets that share a sequence motif related to the Ran-binding site of importin-beta. This protein binds to the nuclear pore complex and, along with RanGTP and RANBP1, inhibits the GAP stimulation of the Ran GTPase. Alternatively spliced transcript variants encoding different isoforms have been found for this gene. [provided by RefSeq, Jul 2010] (NCBI Entrez Gene Database, 10526)

Link: http://www.ncbi.nlm.nih.gov/gene/10526
Set type: interacting protein
Association: protein-protein associations by co-occurrence of proteins in complexes recovered using IP-MS
Measurement: protein complex by immuno-precipitation followed by mass spectrometry

Genes (5):
ARHGEF18, THEMIS, SYCP2L, GOLGA2, ATF7IP
